Organism: Danio rerio
Source: FishEnrichr library GO Biological Process GeneRIF
Set type: genes linked to the term through PubMed papers that mention both

Genes (10):
bmp4, bmper, chrd, prdm1a, sfrp5, six1b, sp7, tmsb4x, twsg1a, uxs1

Gene list: positive regulation of bone development (GO:1903012)
